# NPAS4 (neuronal PAS domain protein 4)

Organism: Homo sapiens
Source: ChEA3 tissue library, osteoblast
Content: genes co-expressed with the factor in samples of this tissue

Co-expressed genes (300):
LASP1, WDR1, ACTA2, YWHAH, ARSJ, VASP, TAGLN, FOXC2, SRF, ACTN1, TGFB1I1, MYL9, ZYX, MTMR2, GPR75, CAP1, POLR3D, TPM4, PCSK7, ACTR3, ILK, TPM2, SPOCD1, ADAM19, SLC7A1,
STK32B, C11orf24, SACS, CAVIN1, TLN1, PMM2, CSRP1, RPS9P1, MYH9, TDG, KCTD10, TPM1, ITGB1BP2, FBXL22, ZNF469, PLS3, NPTN, ARCN1, RSU1, DSP, TAF5L, USP13, ARPC2, LMOD1, PDLIM5,
NREP, PUM3, SMURF1, FERMT2, CFL2, DDAH1, MSN, CCNYL1, NOTCH3, CREB3L1, COL5A3, CORO1C, SRSF9P1, MICAL2, SEC24D, HHIP, TES, MAGED1, PPP1R12A, TRIM5, TSLIG3A, VCL, OGFOD1, RTL8B, C5orf24,
FLNA, ACTR2, NTN4, ARPC5, PVR, CHSY3, EPPK1, HSPA8P4, LRRC7, GLIPR1, JAG1, JADE3, LSM11, SRP54, EIF4G1, SMAP2, INPP5A, GPHN, FCRLB, PTPRJ, ASIC1, MAGED2, PPRC1, CNN1, FITM2,
CTNND1, GRIK2, DOP1B, MSRB3, DLC1, ARHGAP1, UBP1, PGAM1P5, STK39, ANKRD52, MTCL2, NUDT11, ELOVL1, BX842568.2, ANXA6, SELENOS, PLEKHG2, SLC25A15, GNPNAT1, AGK, BTBD3, UMODL1, POLR3B, ARHGAP42, TEAD3,
CDR2L, MYOCD, C3orf70, MED14, TAFA5, PJA1, CKAP4, MYADM, GORASP2, PPP1R18, CALM1, PAK2, SLC1A4, KIT, KCNMB1, YIF1B, MPHOSPH10, SLMAP, CTD-2367A17.1, HEYL, TBC1D25, TXNDC5, LGMN, ZFP69B, TOB2P1,
GBP1, ZBED4, NACC2, NFATC2, CD93, LRRC59, RASGRP1, UBE3C, TRPC4, ZBTB21, DNM1L, SLAIN2, ATP2A2, RNGTT, PLPPR4, ABCE1, TMEM106A, OSTF1, MINAR1, SSR1, NEXN, GAREM2, LPCAT4, POSTN, GDPD2,
SEC23A, KDELR2, E2F3, EN1, TNFAIP1, DDX1, AC006987.4, ATP6V1C2, WSB2, IPPK, ACOX3, CHAMP1, CHSY1, ELOA, PRKAR2A, WDR88, MIER2, SLC38A12, PRMT2IP, COPB2, RARB, GNL3LP1, PRPS1P2, PLP2, IFFO2,
YRDC, LYVE1, ARF4, AKAP12, UBE2J1, UGDH, EHD1, CBL, PURB, CTPS1, STRAP, DROSHA, YARS1, POP1, ALDH1B1, SH3RF1, BICD2, HEATR3, WDFY1, KRT18P51, SLC35A2, EPHA5, PIGS, SNAPC2, RTL3,
PDE3A, ENDOD1, ENAH, PPP1R15B, PCDH1, ARHGEF7, S1PR5, AC108463.2, DAPK3, CUL1, FKBP14, PDHA1, NFYA, KIF5B, MEF2C, KCTD15, PSME4, ULBP2, NDEL1, MCU, ENPP7P4, GBF1, XK, AADAT, DUSP2,
CDH2, OLFM2, PIGW, ATP7B, RP11-748H22.1, FAM27E3, PCBP4, TRPC6, STX2, BBOF1, SLC10A7, RINT1, DAGLA, RP11-343C2.11, GNA11, RHOC, ACTN4, ADGRL3, ARFGAP3, DIAPH3, RIOX2, RRBP1, HMGN1P13, MCAM, PLOD3,
HYOU1, PCYT1A, CNN3, LRRC8A, IL17B, VSTM5, FHL3, SGPL1, TRAF5, ERCC2, SLC7A6, GNB1, CAPZB, SEC23IP, NRXN3, PDLIM7, LEPROTL1, SUN2, ABC13-47488600E17.1, SEC24A, PPM1AP1, TBC1D1, AMMECR1, GCNT4, AC112497.1
